Organism: Caenorhabditis elegans
Source: Alliance of Genome Resources disease annotations
Evidence codes: IEA electronic annotation

Associated genes (1):
- C39B5.6 (Glutamyl-tRNA(Gln) amidotransferase subunit B, mitochondrial): implicated via orthology, IEA based on GATB (Hsa)

Disease: combined oxidative phosphorylation deficiency 41
A combined oxidative phosphorylation deficiency that has material basis in homozygous or compound heterozygous mutation in the GATB gene on chromosome 4q31.3.
Identifier: DOID:0112119
Synonyms: COXPD41; GATB-RELATED CONDITION
Parent terms: is a autosomal recessive disease; is a combined oxidative phosphorylation deficiency
